Organism: Homo sapiens
Source: miEAA, miRWalk GO mature

microRNAs (55):
- hsa-miR-25-3p
- hsa-miR-192-5p
- hsa-miR-148a-3p
- hsa-miR-221-3p
- hsa-miR-155-5p
- hsa-miR-1226-3p
- hsa-miR-138-5p
- hsa-miR-205-5p
- hsa-miR-30c-5p
- hsa-miR-30a-5p
- hsa-miR-181b-5p
- hsa-miR-484
- hsa-miR-125a-5p
- hsa-miR-135b-5p
- hsa-miR-125b-5p
- hsa-miR-18a-3p
- hsa-miR-92a-3p
- hsa-miR-335-5p
- hsa-miR-27a-3p
- hsa-miR-378a-3p
- hsa-miR-615-3p
- hsa-miR-22-3p
- hsa-miR-17-5p
- hsa-miR-10a-5p
- hsa-miR-324-3p
- hsa-miR-210-3p
- hsa-miR-9-5p
- hsa-miR-16-5p
- hsa-miR-744-5p
- hsa-miR-532-3p
- hsa-miR-215-5p
- hsa-miR-769-3p
- hsa-miR-186-5p
- hsa-miR-214-3p
- hsa-miR-135a-5p
- hsa-miR-1-3p
- hsa-miR-331-3p
- hsa-miR-21-5p
- hsa-miR-877-3p
- hsa-miR-320c
- hsa-miR-375-3p
- hsa-miR-124-3p
- hsa-miR-26b-5p
- hsa-miR-93-3p
- hsa-miR-193b-3p
- hsa-miR-320a-3p
- hsa-miR-34a-5p
- hsa-miR-29b-3p
- hsa-miR-106b-5p
- hsa-miR-24-3p
- hsa-miR-324-5p
- hsa-let-7b-5p
- hsa-miR-18a-5p
- hsa-let-7e-5p
- hsa-miR-200a-3p

microRNA set: GO0016328 lateral plasma membrane
